GO term: photosystem II antenna complex
Species: Arabidopsis thaliana
Database: Gene Ontology annotations
Description: The antenna complex of photosystem II. A photosystem has two closely linked components, an antenna containing light-absorbing pigments and a reaction center. Each antenna contains one or more light-harvesting complexes (LHCs).
Identifier: GO:0009783
Parent terms: is a membrane protein complex; part of photosystem II
Aspect: cellular component
Evidence codes: IMP mutant phenotype; NAS non-traceable author statement

Genes annotated directly (2):
- LHCB5 (light harvesting complex of photosystem II 5): part of, IMP PMID:11340191
- LHCB6 (light harvesting complex photosystem II subunit 6): part of, NAS PMID:11601979
